# ornithine carbamoyltransferase deficiency

Organism: Xenopus laevis
Source: Alliance of Genome Resources disease annotations
Evidence codes: IEA electronic annotation

An urea cycle disorder that involves a mutated and ineffective form of the enzyme ornithine transcarbamylase.

Associated genes (1):
- otc.S (ornithine transcarbamylase S homeolog): implicated via orthology, IEA based on OTC (Hsa)

Identifier: DOID:9271
Synonyms: deficiency disease, ornithine carbamoyltransferase; deficiency of citrulline phosphorylase; Ornithine Transcarbamylase Deficiencies; Ornithine Transcarbamylase Deficiency; Ornithine Transcarbamylase Deficiency Disease; ORNITHINE TRANSCARBAMYLASE DEFICIENCY, HYPERAMMONEMIA DUE TO
Parent terms: is a X-linked monogenic disease; is a Hyperammonemia; is a urea cycle disorder
